regulation of cytoplasmic translation
Candida dubliniensis CD36, Gene Ontology annotations

Any process that modulates the frequency, rate or extent of cytoplasmic translation.

Identifier: GO:2000765
Parent terms: is a regulation of translation
Regulates: regulates cytoplasmic translation
Child terms with annotated genes: regulation of cytoplasmic translational initiation (5); regulation of cytoplasmic translation in response to stress (4); positive regulation of cytoplasmic translation (1)
Aspect: biological process
Evidence codes: IEA electronic annotation

Genes annotated directly (1):
- ASC1 (40S ribosomal protein RACK1): acts upstream of or within, IEA

Further genes annotated to more specific terms (6):
GCN1 TOR1 DED1 GCN2 RMS1 HOG1
